GO term: TBP-class protein binding
Species: Dictyostelium discoideum
Database: Gene Ontology annotations
Description: Binding to a member of the class of TATA-binding proteins (TBP), including any of the TBP-related factors (TRFs).
Identifier: GO:0017025
Parent terms: is a general transcription initiation factor binding
Aspect: molecular function
Evidence codes: IBA biological aspect of ancestor; IEA electronic annotation

Genes annotated directly (4):
- gtf2b (transcription initiation factor IIB): enables, IEA; IBA
- brf1 (TATA box-binding protein-associated factor, RNA polymerase III, subunit 2): enables, IEA
- taf1 (HAF group protein): enables, IEA; IBA
- DDB_G0286219 (CHR group protein): enables, IEA

Genes annotated directly: enables, IBA (4):
- DDB_G0268982 (hypothetical protein)
- dr1 (hypothetical protein)
- gtf2a2 (transcription factor IIA, small chain)
- taf12 (TFIID subunit)
